Organism: Bos taurus
Source: Gene Ontology annotations
Aspect: biological process
Evidence codes: IBA biological aspect of ancestor; IEA electronic annotation; ISS sequence or structural similarity

Genes annotated directly (3):
- SLC4A5 (solute carrier family 4 member 5): involved in, IBA
- LGMN (legumain): involved in, IEA; ISS
- CLCN5 (chloride voltage-gated channel 5): involved in, IEA

Further genes annotated to more specific terms (49):
- A0AAA9TJD5
- A0AAF6YHR7
- ABCG2 (ATP binding cassette subfamily G member 2)
- ADM (adrenomedullin)
- AMN (amnion associated transmembrane protein)
- AQP1 (aquaporin 1)
- AQP2 (aquaporin 2)
- ATP6V0A4 (ATPase H+ transporting V0 subunit a4)
- AVPR2 (arginine vasopressin receptor 2)
- CD34 (CD34 molecule)
- CHRNA3 (cholinergic receptor nicotinic alpha 3 subunit)
- CHRNB4 (cholinergic receptor nicotinic beta 4 subunit)
- CLDN16 (claudin 16)
- CLDN19 (claudin 19)
- CLDN4 (claudin 4)
- CLN3 (CLN3 lysosomal/endosomal transmembrane protein, battenin)
- E1BHC0
- EDN1 (endothelin 1)
- EDNRA (endothelin receptor type A)
- EDNRB (endothelin receptor type B)
- GH1 (growth hormone 1)
- GNAS (GNAS complex locus)
- GSN (gelsolin)
- HAS2 (hyaluronan synthase 2)
- HNF1A (HNF1 homeobox A)
- HYAL2 (hyaluronidase 2)
- INPP5K (inositol polyphosphate-5-phosphatase K)
- KCNMA1 (potassium calcium-activated channel subfamily M alpha 1)
- KCNQ1 (potassium voltage-gated channel subfamily Q member 1)
- KIRREL1 (kirre like nephrin family adhesion molecule 1)
- KLHL3 (kelch like family member 3)
- MCAM (melanoma cell adhesion molecule)
- NHERF1 (NHERF family PDZ scaffold protein 1)
- NPR3 (natriuretic peptide receptor 3)
- OXSR1 (oxidative stress responsive kinase 1)
- PPP3CA (protein phosphatase 3 catalytic subunit alpha)
- PRKACA (protein kinase cAMP-activated catalytic subunit alpha)
- PTH (parathyroid hormone)
- PTH1R (parathyroid hormone 1 receptor)
- SCN11A (sodium voltage-gated channel alpha subunit 11)
- SLC22A6 (solute carrier family 22 member 6)
- SLC5A1 (solute carrier family 5 member 1)
- SLC5A4 (solute carrier family 5 member 4)
- SULF2 (sulfatase 2)
- TBC1D8B (TBC1 domain family member 8B)
- TRPV5 (transient receptor potential cation channel subfamily V member 5)
- WFS1 (wolframin ER transmembrane glycoprotein)
- WNK3 (WNK lysine deficient protein kinase 3)
- WNK4 (WNK lysine deficient protein kinase 4)

GO term: renal system process
An organ system process carried out by any of the organs or tissues of the renal system. The renal system maintains fluid balance, and contributes to electrolyte balance, acid/base balance, and disposal of nitrogenous waste products. In humans, the renal system comprises a pair of kidneys, a pair of ureters, urinary bladder, urethra, sphincter muscle and associated blood vessels; in other species, the renal system may comprise related structures (e.g., nephrocytes and malpighian tubules in Drosophila).
Identifier: GO:0003014
Synonyms: excretory system process
Parent terms: is a system process
Child terms with annotated genes: renal system process involved in regulation of systemic arterial blood pressure (1); renal water homeostasis (7); renal sodium ion transport (10); renal water transport (5); regulation of urine volume (7); micturition (4); renal absorption (27); renal filtration (8); renal tubular secretion (6)
